Trp63 (transformation related protein 63)
Mus musculus, TransmiR v3, literature

Repressed microRNAs (3):
- mmu-mir-34c: PMID 20090763
- mmu-mir-34a: PMID 20090763
- mmu-mir-34b: PMID 20090763
